Organism: Homo sapiens
Source: Alliance of Genome Resources disease annotations
Evidence codes: IAGP association of genotype and phenotype; IDA direct assay; IEA electronic annotation; IEP expression pattern

Associated genes (64):
- NTRK2 (neurotrophic receptor tyrosine kinase 2): implicated via orthology, IEA based on Ntrk2 (Rno)
- GRIN2B (glutamate ionotropic receptor NMDA type subunit 2B): marker via orthology, IEA based on Grin2b (Rno)
- OPRM1 (opioid receptor mu 1): marker, IEP PMID:29992335
- GRM5 (glutamate metabotropic receptor 5): implicated via orthology, IEA based on Grm5 (Rno) | implicated, IDA PMID:24795154
- NPY2R (neuropeptide Y receptor Y2): implicated, IAGP PMID:18828811
- GRIA1 (glutamate ionotropic receptor AMPA type subunit 1): implicated via orthology, IEA based on Gria1 (Rno) | marker via orthology, IEA based on Gria1 (Rno)
- GABRA2 (gamma-aminobutyric acid type A receptor subunit alpha2): marker via orthology, IEA based on Gabra2 (Rno)
- NGF (nerve growth factor): marker, IEP PMID:17715210
- FOS (Fos proto-oncogene, AP-1 transcription factor subunit): marker via orthology, IEA based on Fos (Rno)
- GABBR1 (gamma-aminobutyric acid type B receptor subunit 1): implicated, IAGP PMID:26727527
- KLHL5 (kelch like family member 5): implicated, IAGP PMID:18438686
- CAMK4 (calcium/calmodulin dependent protein kinase IV): implicated, IAGP PMID:19001277
- AVP (arginine vasopressin): marker via orthology, IEA based on Avp (Rno)
- COL21A1 (collagen type XXI alpha 1 chain): implicated, IAGP PMID:18438686
- TPH2 (tryptophan hydroxylase 2): implicated, IAGP PMID:22925276
- OPRK1 (opioid receptor kappa 1): implicated, IAGP PMID:34843875
- CCSER1 (coiled-coil serine rich protein 1): implicated, IAGP PMID:18438686
- PER2 (period circadian regulator 2): implicated, IAGP PMID:22832851
- SLC1A2 (solute carrier family 1 member 2): implicated via orthology, IEA based on Slc1a2 (Rno)
- SMAD3 (SMAD family member 3): implicated via orthology, IEA based on Smad3 (Rno)
- COMT (catechol-O-methyltransferase): implicated, IAGP PMID:18704099
- MAPK3 (mitogen-activated protein kinase 3): implicated via orthology, IEA based on Mapk3 (Rno)
- ACVR2A (activin A receptor type 2A): implicated via orthology, IEA based on Acvr2a (Rno)
- OPRL1 (opioid related nociceptin receptor 1): implicated via orthology, IEA based on Oprl1 (Rno)
- NSF (N-ethylmaleimide sensitive factor, vesicle fusing ATPase): implicated, IAGP PMID:27498889
- DAGLA (diacylglycerol lipase alpha): marker via orthology, IEA based on Dagla (Rno)
- TRPV1 (transient receptor potential cation channel subfamily V member 1): implicated via orthology, IEA based on Trpv1 (Rno)
- SIRT1 (sirtuin 1): marker via orthology, IEA based on Sirt1 (Rno)
- NR3C1 (nuclear receptor subfamily 3 group C member 1): marker via orthology, IEA based on Nr3c1 (Rno)
- CHRNA3 (cholinergic receptor nicotinic alpha 3 subunit): implicated, IAGP PMID:24057674
- FAAH (fatty acid amide hydrolase): marker via orthology, IEA based on Faah (Rno)
- TENM3 (teneurin transmembrane protein 3): implicated, IAGP PMID:18438686
- HOMER1 (homer scaffold protein 1): implicated via orthology, IEA based on Homer1 (Rno) | implicated, IAGP PMID:16314758
- OPRD1 (opioid receptor delta 1): implicated, IAGP PMID:17622222; IAGP PMID:22795689; IAGP PMID:33953123; 2 more
- LRRC7 (leucine rich repeat containing 7): implicated, IAGP PMID:18438686
- DRD2 (dopamine receptor D2): implicated, IAGP PMID:23635803; IAGP PMID:30367264 | implicated via orthology, IEA based on Drd2 (Rno)
- PRL (prolactin): marker, IEP PMID:2243892; IEP PMID:15064918; IEP PMID:16915581
- MANEA (mannosidase endo-alpha): implicated, IAGP PMID:19255376
- CREB1 (cAMP responsive element binding protein 1): implicated via orthology, IEA based on Creb1 (Rno) | marker via orthology, IEA based on Creb1 (Rno)
- FOSB (FosB proto-oncogene, AP-1 transcription factor subunit): marker via orthology, IEA based on Fosb (Rno)
- HTR2C (5-hydroxytryptamine receptor 2C): implicated via orthology, IEA based on Htr2c (Rno)
- ANKK1 (ankyrin repeat and kinase domain containing 1): implicated, IAGP PMID:23635803
- PRMT6 (protein arginine methyltransferase 6): marker, IEP PMID:27506785
- RABEP2 (rabaptin, RAB GTPase binding effector protein 2): marker via orthology, IEA based on Rabep2 (Rno)
- HOMER2 (homer scaffold protein 2): implicated via orthology, IEA based on Homer2 (Rno)
- PPBP (pro-platelet basic protein): marker, IEP PMID:21806491
- BDNF (brain derived neurotrophic factor): implicated, IDA PMID:14973246 | implicated via orthology, IEA based on Bdnf (Rno)
- SRCIN1 (SRC kinase signaling inhibitor 1): implicated via orthology, IEA based on Srcin1 (Rno)
- GABRD (gamma-aminobutyric acid type A receptor subunit delta): marker via orthology, IEA based on Gabrd (Rno)
- MGLL (monoglyceride lipase): marker via orthology, IEA based on Mgll (Rno)
- TACR3 (tachykinin receptor 3): implicated, IAGP PMID:18422838
- HTR2A (5-hydroxytryptamine receptor 2A): implicated, IAGP PMID:23241418 | implicated via orthology, IEA based on Htr2a (Rno)
- CNR2 (cannabinoid receptor 2): implicated via orthology, IEA based on Cnr2 (Rno)
- CHRNB3 (cholinergic receptor nicotinic beta 3 subunit): implicated, IAGP PMID:24057674
- NAPEPLD (N-acyl phosphatidylethanolamine phospholipase D): marker via orthology, IEA based on Napepld (Rno)
- EGR1 (early growth response 1): marker via orthology, IEA based on Egr1 (Rno)
- MAPK1 (mitogen-activated protein kinase 1): implicated via orthology, IEA based on Mapk1 (Rno)
- GSTP1 (glutathione S-transferase pi 1): implicated, IAGP PMID:16272961
- PDYN (prodynorphin): implicated, IAGP PMID:16184603; IAGP PMID:18923396
- SMARCA4 (SWI/SNF related BAF chromatin remodeling complex subunit ATPase 4): implicated via orthology, IEA based on Smarca4 (Rno)
- GRIA2 (glutamate ionotropic receptor AMPA type subunit 2): implicated via orthology, IEA based on Gria2 (Rno)
- CNR1 (cannabinoid receptor 1): implicated via orthology, IEA based on Cnr1 (Rno)
- HTR3A (5-hydroxytryptamine receptor 3A): implicated, IAGP PMID:24590108; IAGP PMID:26227246
- SIRT2 (sirtuin 2): marker via orthology, IEA based on Sirt2 (Rno)

Shown not to apply (2):
- CREB1 : not implicated, IAGP PMID:19001277
- CAMK4 : not implicated, IAGP PMID:19001277

Disease: cocaine dependence
A drug dependence that is a psychological dependency on the regular use of cocaine.
Identifier: DOID:9975
Synonyms: cocaine addiction; cocaine dependences
Parent terms: is a Cocaine-Related Disorders; is a drug dependence
